phosphatidylinositol 3-kinase complex
Sus scrofa, Gene Ontology annotations

A protein complex capable of phosphatidylinositol 3-kinase activity and containing subunits of any phosphatidylinositol 3-kinase (PI3K) enzyme. These complexes are divided in three classes (called I, II and III) that differ for their presence across taxonomic groups and for the type of their constituents. Catalytic subunits of phosphatidylinositol 3-kinase enzymes are present in all 3 classes; regulatory subunits of phosphatidylinositol 3-kinase enzymes are present in classes I and III; adaptor proteins have been observed in class II complexes and may be present in other classes too.

Identifier: GO:0005942
Synonyms: 1-phosphatidylinositol 3-kinase complex; phosphoinositide 3-kinase complex; PI3K complex
Parent terms: is a transferase complex, transferring phosphorus-containing groups; is a membrane protein complex; part of extrinsic component of membrane
Child terms with annotated genes: phosphatidylinositol 3-kinase complex, class III (8); phosphatidylinositol 3-kinase complex, class I (8)
Aspect: cellular component
Evidence codes: IBA biological aspect of ancestor; IEA electronic annotation

Genes annotated directly (5):
- PIK3CA (phosphatidylinositol-4,5-bisphosphate 3-kinase catalytic subunit alpha): part of, IEA
- PIK3CB (phosphatidylinositol-4,5-bisphosphate 3-kinase catalytic subunit beta): part of, IBA
- PIK3CD (phosphatidylinositol-4,5-bisphosphate 3-kinase catalytic subunit delta): part of, IBA
- PIK3R3 (phosphoinositide-3-kinase regulatory subunit 3): part of, IEA
- PIK3R5 (phosphoinositide-3-kinase regulatory subunit 5): part of, IBA

Further genes annotated to more specific terms (12):
ATG14, BECN1, BECN2, NRBF2, PIK3C3, PIK3CG, PIK3R1, PIK3R2, PIK3R4, PIK3R6, ULK1, UVRAG
